BoneMarrow_Zhan02_30genes
Homo sapiens, GeneSigDB

Table 2. The 30 most differentially expressed genes in a comparison of MM1 and MM4 subgroups * Accession numbers listed are GenBank numbers  except those beginning with “HT ” which are provided by the Institute of Genomic Research (TIGR). † Gene symbol not Human Genome Organisation (HUGO) approved. ‡ Wilcoxon rank sum test.

Tissue: Bone Marrow
Study organism: Human
Platform: affy_HuGeneFL
Source paper: PMID 11861292, Table21

Genes (30):
- MSH2 (mutS homolog 2)
- DFFA (DNA fragmentation factor subunit alpha)
- SNRPC (small nuclear ribonucleoprotein polypeptide C)
- KB-1995A5.13
- CSNK2B (casein kinase 2 beta)
- C1D (C1D nuclear receptor corepressor)
- CDC6 (cell division cycle 6)
- MAZ (MYC associated zinc finger protein)
- FKBP1A (FKBP prolyl isomerase 1A)
- UGP2 (UDP-glucose pyrophosphorylase 2)
- EIF2S1 (eukaryotic translation initiation factor 2 subunit alpha)
- CCT4 (chaperonin containing TCP1 subunit 4)
- MTIF2 (mitochondrial translational initiation factor 2)
- EIF2B1 (eukaryotic translation initiation factor 2B subunit alpha)
- RANBP1 (RAN binding protein 1)
- TMEM131 (transmembrane protein 131)
- PRIM1 (DNA primase subunit 1)
- XRCC6 (X-ray repair cross complementing 6)
- TYMS (thymidylate synthetase)
- PRKDC (protein kinase, DNA-activated, catalytic subunit)
- CHAF1A (chromatin assembly factor 1 subunit A)
- UBE2V2 (ubiquitin conjugating enzyme E2 V2)
- POLD2 (DNA polymerase delta 2, accessory subunit)
- ACO2 (aconitase 2)
- EWSR1 (EWS RNA binding protein 1)
- SUMO1 (small ubiquitin like modifier 1)
- FNTA (farnesyltransferase, CAAX box, subunit alpha)
- CKS1B (CDC28 protein kinase regulatory subunit 1B)
- PSMD14 (proteasome 26S subunit, non-ATPase 14)
- EZH2 (enhancer of zeste 2 polycomb repressive complex 2 subunit)
